Organism: Caenorhabditis elegans
Source: WormBase anatomy annotations

Genes expressed here (4):
- pal-1 (Homeobox protein pal-1): WBPaper00040986; WBPaper00004499
- hlh-2 (Helix-loop-helix protein hlh-2): WBPaper00002826
- hnd-1 (Hand transcription factor 1): WBPaper00040986 | uncertain, WBPaper00006002
- hcp-3 (Histone H3-like centromeric protein hcp-3): uncertain, WBPaper00005281

Genes expressed here: WBPaper00040986 (20):
B0310.2, cwn-1, die-1, egl-27, F16B12.6, his-72, hmg-11, lin-13, lsy-27, mep-1, mir-57, mml-1, myrf-2, sdc-2, sdz-28, sea-1, skr-8, tbx-11, tbx-8, ZK185.1

Structure: Cpaa
embryonic cell
Identifier: WBbt:0006516
Parent terms: is a embryonic cell
